Organism: Gallus gallus
Source: miRDB v6.0
Method: targets predicted by MirTarget, scored from 50 to 100; a score above 80 is most likely real

Predicted targets, score 80 to 90 (53):
ACBD5 ACPP APOBEC2 ARFGEF3 CCDC32 CD276 CIR1 DCLRE1C DENND5A DET1 DIMT1 FBXW2 G3BP2 GIN1 GPR12 HIPK3 HPS3 INSYN2B KIAA1191 LOC420562 LOC421506 MAF MARVELD2 MBNL2 MCTP2
MLX MTOR NSG1 PARP1 PFDN4 PIK3R2 PLCL1 PRKG1 PTP4A3 PTPRC QSER1 RAB1B RAB21 RALGAPA1 RBM12B RBP1 REXO4 RNF151 RORA SERINC3 SMARCE1 SPICE1 STRADA TIMM21 VDAC3
VEZT XKR6 ZNF367

Predicted targets, score 90 to 100 (20):
GRIN3B, SLC30A10, PTPRG, YY2, CDS1, MCFD2, SLCO4A1, MEMO1, CADM2, RYK, ARIH1, BICDL1, RAB10, COL2A1, STAG1, SCARI82, ATP2B1, MTDH, SALL1, RAD51B

Transcript models since retired from RefSeq, score 80 or more (42):
- XM_003641125
- XM_015274382
- XM_015274385
- XM_015274392
- XM_015274396
- XM_015274401
- XM_015274407
- XM_015274411
- XM_015274425
- XM_015274431
- XM_015274436
- XM_015274440
- XM_015274443
- XM_015277954
- XM_015278708
- XM_015278887
- XM_015278888
- XM_015278889
- XM_015279379
- XM_015279385
- XM_015281364
- XM_015283874
- XM_015283877
- XM_015283878
- XM_015283879
- XM_015283959
- XM_015283960
- XM_015283962
- XM_015284581
- XM_015286157
- XM_015286243
- XM_015287376
- XM_015289011
- XM_015291367
- XM_015292274
- XM_015292936
- XM_015296380
- XM_015296498
- XM_015302414
- XM_015302418
- XM_015302422
- XM_015302424

microRNA: gga-miR-1644
